response to calcium ion (GO:0051592)
Homo sapiens, miEAA, GO Annotations indirect mature

microRNAs (573):
hsa-miR-6869-5p, hsa-miR-301b-3p, hsa-miR-7-2-3p, hsa-miR-520c-5p, hsa-miR-548a-5p, hsa-miR-30d-5p, hsa-miR-6165, hsa-miR-4311, hsa-miR-409-3p, hsa-miR-5582-3p, hsa-miR-4699-3p, hsa-miR-4662a-3p, hsa-miR-6841-3p, hsa-miR-1909-3p, hsa-miR-20a-5p, hsa-miR-3916, hsa-miR-548ap-5p, hsa-miR-653-3p, hsa-miR-5187-5p, hsa-miR-576-3p, hsa-miR-5088-5p, hsa-miR-186-5p, hsa-miR-331-3p, hsa-miR-4517, hsa-miR-4295,
hsa-miR-3128, hsa-miR-4514, hsa-miR-3616-3p, hsa-miR-557, hsa-miR-23a-3p, hsa-miR-548az-5p, hsa-miR-26a-5p, hsa-miR-5580-3p, hsa-miR-541-3p, hsa-miR-510-5p, hsa-miR-519d-3p, hsa-miR-1914-3p, hsa-miR-8055, hsa-miR-155-5p, hsa-miR-5587-5p, hsa-miR-4429, hsa-miR-370-3p, hsa-miR-195-5p, hsa-miR-548as-5p, hsa-miR-192-5p, hsa-miR-548ba, hsa-miR-3617-5p, hsa-miR-518d-5p, hsa-miR-335-5p, hsa-miR-548aj-5p,
hsa-miR-451b, hsa-miR-5004-3p, hsa-miR-7-5p, hsa-miR-4441, hsa-miR-29c-3p, hsa-miR-4673, hsa-miR-548an, hsa-miR-505-5p, hsa-miR-3622b-5p, hsa-miR-4687-5p, hsa-miR-4802-3p, hsa-miR-6721-5p, hsa-miR-633, hsa-miR-4693-3p, hsa-miR-1266-5p, hsa-miR-10a-5p, hsa-miR-18a-3p, hsa-miR-1207-5p, hsa-miR-3140-3p, hsa-miR-1276, hsa-miR-4753-3p, hsa-miR-125a-5p, hsa-miR-4697-5p, hsa-miR-6867-5p, hsa-miR-6792-3p,
hsa-miR-4786-5p, hsa-miR-373-3p, hsa-miR-4422, hsa-miR-584-3p, hsa-miR-518f-5p, hsa-miR-1180-5p, hsa-miR-523-5p, hsa-miR-4722-5p, hsa-miR-106a-5p, hsa-miR-1305, hsa-miR-126-5p, hsa-miR-34a-5p, hsa-miR-1237-5p, hsa-miR-660-3p, hsa-miR-181a-5p, hsa-miR-107, hsa-miR-4470, hsa-miR-3163, hsa-miR-4773, hsa-miR-29a-3p, hsa-miR-4272, hsa-miR-9-3p, hsa-miR-507, hsa-miR-6088, hsa-miR-1250-3p,
hsa-miR-3136-5p, hsa-miR-495-5p, hsa-miR-6733-3p, hsa-miR-98-5p, hsa-miR-548au-5p, hsa-miR-17-5p, hsa-miR-3529-3p, hsa-miR-6753-5p, hsa-miR-3142, hsa-miR-3925-5p, hsa-miR-329-3p, hsa-miR-484, hsa-miR-26b-5p, hsa-miR-199a-5p, hsa-miR-208a-5p, hsa-miR-6846-5p, hsa-miR-103a-3p, hsa-miR-4783-5p, hsa-miR-3185, hsa-miR-30a-5p, hsa-miR-196a-5p, hsa-miR-543, hsa-miR-6722-3p, hsa-let-7e-5p, hsa-miR-6832-5p,
hsa-miR-1208, hsa-miR-5003-5p, hsa-miR-6079, hsa-miR-320c, hsa-miR-548h-3p, hsa-miR-5197-3p, hsa-miR-125a-3p, hsa-miR-4751, hsa-miR-4789-3p, hsa-miR-4755-3p, hsa-miR-548g-5p, hsa-miR-6871-3p, hsa-miR-6873-5p, hsa-miR-3672, hsa-miR-29b-3p, hsa-miR-129-5p, hsa-miR-3659, hsa-miR-19a-3p, hsa-miR-519c-5p, hsa-miR-603, hsa-miR-6516-5p, hsa-miR-4453, hsa-miR-505-3p, hsa-miR-4432, hsa-miR-4696,
hsa-miR-4756-5p, hsa-miR-3201, hsa-miR-4450, hsa-miR-4639-5p, hsa-miR-34c-5p, hsa-miR-194-5p, hsa-miR-548ai, hsa-miR-548aw, hsa-miR-548p, hsa-miR-320a-3p, hsa-miR-548bb-3p, hsa-miR-873-5p, hsa-miR-519b-5p, hsa-miR-509-3-5p, hsa-miR-6729-5p, hsa-miR-4482-3p, hsa-miR-4468, hsa-miR-6499-3p, hsa-miR-1827, hsa-miR-5193, hsa-miR-4796-3p, hsa-miR-655-3p, hsa-miR-4491, hsa-miR-548d-3p, hsa-miR-302c-5p,
hsa-miR-4655-5p, hsa-miR-548b-5p, hsa-miR-548f-5p, hsa-miR-362-3p, hsa-let-7c-3p, hsa-miR-301a-3p, hsa-miR-19b-2-5p, hsa-miR-4518, hsa-miR-6795-5p, hsa-miR-4302, hsa-miR-3680-3p, hsa-let-7g-3p, hsa-miR-518e-5p, hsa-miR-6074, hsa-miR-502-5p, hsa-miR-203a-3p, hsa-miR-511-3p, hsa-miR-34b-5p, hsa-miR-4729, hsa-miR-4270, hsa-miR-486-3p, hsa-miR-218-5p, hsa-miR-586, hsa-miR-382-3p, hsa-miR-6855-5p,
hsa-miR-943, hsa-miR-5004-5p, hsa-miR-548c-3p, hsa-miR-519a-5p, hsa-miR-4641, hsa-miR-491-5p, hsa-miR-6859-5p, hsa-miR-590-3p, hsa-miR-208b-5p, hsa-miR-4692, hsa-miR-8087, hsa-miR-7112-3p, hsa-miR-527, hsa-miR-2467-3p, hsa-miR-193b-3p, hsa-miR-646, hsa-miR-493-3p, hsa-miR-5579-3p, hsa-miR-96-3p, hsa-miR-1321, hsa-miR-4659b-3p, hsa-miR-595, hsa-miR-6848-5p, hsa-miR-4520-5p, hsa-let-7c-5p,
hsa-miR-93-5p, hsa-miR-548d-5p, hsa-miR-3978, hsa-miR-185-5p, hsa-miR-92a-3p, hsa-miR-6808-5p, hsa-miR-1228-3p, hsa-miR-5696, hsa-miR-6734-5p, hsa-miR-664a-3p, hsa-miR-3159, hsa-miR-6838-5p, hsa-miR-570-5p, hsa-miR-548t-5p, hsa-miR-142-3p, hsa-miR-324-3p, hsa-miR-6809-3p, hsa-miR-122b-3p, hsa-let-7a-2-3p, hsa-miR-539-5p, hsa-miR-4649-5p, hsa-miR-4653-3p, hsa-miR-1267, hsa-miR-503-5p, hsa-miR-4253,
hsa-miR-8084, hsa-miR-380-3p, hsa-miR-548i, hsa-miR-1226-3p, hsa-miR-16-5p, hsa-miR-378c, hsa-miR-510-3p, hsa-miR-494-3p, hsa-miR-202-3p, hsa-miR-4276, hsa-miR-124-3p, hsa-miR-6792-5p, hsa-miR-548am-5p, hsa-miR-4741, hsa-miR-27b-3p, hsa-miR-379-3p, hsa-miR-1277-5p, hsa-miR-548y, hsa-miR-1304-5p, hsa-miR-615-3p, hsa-miR-548ay-5p, hsa-miR-5192, hsa-miR-3666, hsa-miR-4637, hsa-miR-5684,
hsa-miR-4691-5p, hsa-miR-378a-3p, hsa-miR-145-5p, hsa-miR-6882-5p, hsa-miR-493-5p, hsa-miR-30b-5p, hsa-miR-4733-3p, hsa-miR-197-3p, hsa-miR-3184-5p, hsa-miR-411-3p, hsa-miR-619-3p, hsa-miR-4650-5p, hsa-miR-876-5p, hsa-miR-1972, hsa-miR-4428, hsa-miR-6887-5p, hsa-miR-3973, hsa-miR-613, hsa-miR-890, hsa-miR-5008-5p, hsa-miR-15b-5p, hsa-miR-188-5p, hsa-miR-6893-5p, hsa-miR-1301-3p, hsa-miR-877-3p,
hsa-miR-650, hsa-miR-670-3p, hsa-let-7b-5p, hsa-miR-520g-3p, hsa-miR-5590-3p, hsa-miR-25-3p, hsa-miR-766-3p, hsa-miR-1227-3p, hsa-miR-3609, hsa-miR-6086, hsa-miR-129-2-3p, hsa-miR-7851-3p, hsa-miR-6515-3p, hsa-miR-548j-5p, hsa-miR-3121-3p, hsa-miR-598-3p, hsa-miR-3125, hsa-miR-96-5p, hsa-miR-4739, hsa-miR-122-5p, hsa-miR-4763-3p, hsa-miR-4260, hsa-miR-548c-5p, hsa-miR-548f-3p, hsa-miR-132-3p,
hsa-miR-1-3p, hsa-miR-126-3p, hsa-miR-6864-3p, hsa-miR-4528, hsa-miR-1290, hsa-miR-4675, hsa-miR-657, hsa-miR-4439, hsa-miR-544a, hsa-miR-4306, hsa-miR-1229-3p, hsa-miR-4668-5p, hsa-let-7a-5p, hsa-miR-509-5p, hsa-miR-3646, hsa-miR-6825-5p, hsa-miR-548ar-3p, hsa-miR-1324, hsa-miR-4530, hsa-miR-19b-1-5p, hsa-miR-4524b-5p, hsa-let-7f-5p, hsa-miR-193b-5p, hsa-miR-891b, hsa-miR-410-3p,
hsa-miR-589-3p, hsa-miR-559, hsa-miR-769-5p, hsa-miR-4458, hsa-miR-6890-5p, hsa-miR-654-5p, hsa-miR-4742-3p, hsa-miR-33a-5p, hsa-miR-940, hsa-miR-648, hsa-miR-6077, hsa-miR-1205, hsa-miR-5682, hsa-miR-369-3p, hsa-miR-3167, hsa-miR-6893-3p, hsa-miR-520g-5p, hsa-miR-4671-3p, hsa-miR-3612, hsa-miR-15a-5p, hsa-miR-9500, hsa-miR-1911-3p, hsa-miR-215-5p, hsa-miR-374c-5p, hsa-miR-5590-5p,
hsa-miR-198, hsa-miR-3665, hsa-miR-1468-3p, hsa-miR-548n, hsa-miR-625-5p, hsa-miR-4760-3p, hsa-miR-3173-3p, hsa-miR-4770, hsa-miR-760, hsa-miR-450b-5p, hsa-miR-375-3p, hsa-miR-548ab, hsa-miR-583, hsa-miR-548bb-5p, hsa-miR-548aq-5p, hsa-miR-6728-5p, hsa-miR-526a-5p, hsa-miR-4257, hsa-miR-3123, hsa-miR-490-5p, hsa-miR-6511a-5p, hsa-miR-548h-5p, hsa-miR-567, hsa-miR-1252-3p, hsa-miR-526b-3p,
hsa-miR-5680, hsa-miR-21-3p, hsa-miR-432-3p, hsa-miR-7847-3p, hsa-miR-548ae-5p, hsa-miR-1910-3p, hsa-miR-7856-5p, hsa-miR-4688, hsa-let-7g-5p, hsa-miR-3158-3p, hsa-miR-550b-2-5p, hsa-miR-3148, hsa-miR-6777-5p, hsa-miR-3613-3p, hsa-miR-182-5p, hsa-miR-320d, hsa-miR-579-3p, hsa-miR-1261, hsa-miR-605-5p, hsa-miR-423-5p, hsa-miR-1245b-5p, hsa-miR-623, hsa-miR-874-3p, hsa-miR-190a-3p, hsa-miR-5011-5p,
hsa-miR-7159-3p, hsa-miR-92a-2-5p, hsa-miR-3149, hsa-miR-3177-5p, hsa-miR-3155b, hsa-miR-4657, hsa-miR-6505-5p, hsa-miR-4463, hsa-miR-196b-5p, hsa-miR-6738-5p, hsa-miR-4645-5p, hsa-miR-6889-5p, hsa-miR-1909-5p, hsa-miR-6779-3p, hsa-miR-3155a, hsa-miR-6089, hsa-miR-6749-3p, hsa-miR-634, hsa-miR-340-5p, hsa-miR-196a-3p, hsa-miR-4304, hsa-miR-455-3p, hsa-miR-6124, hsa-miR-6780b-3p, hsa-miR-320b,
hsa-miR-548e-3p, hsa-miR-664b-3p, hsa-miR-548az-3p, hsa-miR-338-5p, hsa-miR-20b-5p, hsa-miR-4736, hsa-miR-424-5p, hsa-miR-5700, hsa-miR-4709-3p, hsa-miR-4255, hsa-miR-877-5p, hsa-miR-522-5p, hsa-miR-6766-5p, hsa-miR-6765-5p, hsa-miR-19b-3p, hsa-miR-6754-5p, hsa-miR-4799-5p, hsa-let-7i-5p, hsa-miR-556-5p, hsa-miR-6882-3p, hsa-miR-545-3p, hsa-miR-4678, hsa-miR-6866-3p, hsa-miR-6756-5p, hsa-miR-1915-5p,
hsa-miR-130b-3p, hsa-miR-129-1-3p, hsa-miR-1236-3p, hsa-miR-548ag, hsa-miR-5010-3p, hsa-miR-4537, hsa-miR-6760-3p, hsa-miR-548ad-5p, hsa-miR-520h, hsa-miR-4488, hsa-miR-100-3p, hsa-miR-211-5p, hsa-miR-3170, hsa-miR-211-3p, hsa-miR-3924, hsa-miR-221-3p, hsa-miR-23b-3p, hsa-miR-143-3p, hsa-miR-548w, hsa-miR-6835-3p, hsa-miR-1224-5p, hsa-miR-4418, hsa-miR-487b-3p, hsa-miR-4495, hsa-miR-1246,
hsa-miR-19a-5p, hsa-miR-367-5p, hsa-miR-7-1-3p, hsa-miR-454-3p, hsa-miR-548a-3p, hsa-miR-106b-5p, hsa-miR-4791, hsa-miR-548ak, hsa-miR-2113, hsa-miR-122b-5p, hsa-miR-4780, hsa-miR-142-5p, hsa-miR-6801-5p, hsa-miR-206, hsa-miR-8485, hsa-miR-1911-5p, hsa-miR-144-3p, hsa-miR-6862-5p, hsa-miR-4280, hsa-miR-3065-5p, hsa-miR-5589-3p, hsa-miR-382-5p, hsa-miR-548ac, hsa-miR-641, hsa-miR-564,
hsa-miR-5194, hsa-miR-1253, hsa-miR-548ah-5p, hsa-miR-548x-5p, hsa-miR-4524a-5p, hsa-miR-130a-3p, hsa-let-7d-5p, hsa-miR-6743-5p, hsa-miR-4777-5p, hsa-miR-7114-3p, hsa-miR-570-3p, hsa-miR-377-5p, hsa-miR-3941, hsa-miR-766-5p, hsa-miR-140-5p, hsa-miR-183-5p, hsa-miR-627-3p, hsa-miR-4777-3p, hsa-miR-4446-3p, hsa-miR-106a-3p, hsa-miR-518a-5p, hsa-miR-6891-5p, hsa-miR-30e-5p, hsa-miR-585-5p, hsa-miR-4500,
hsa-miR-499a-5p, hsa-miR-4277, hsa-miR-30c-5p, hsa-miR-297, hsa-miR-675-3p, hsa-miR-4666a-5p, hsa-miR-1279, hsa-miR-4711-5p, hsa-miR-127-3p, hsa-miR-4644, hsa-miR-1238-3p, hsa-miR-4643, hsa-miR-889-3p, hsa-miR-548ar-5p, hsa-miR-6857-5p, hsa-miR-497-5p, hsa-miR-4538, hsa-miR-653-5p, hsa-miR-4659a-3p, hsa-miR-30a-3p, hsa-miR-548o-5p, hsa-miR-1193, hsa-miR-548z
